microRNA set: SNX27
Species: Homo sapiens
Database: miEAA, miRTarBase mature

microRNAs (38):
hsa-miR-6788-5p, hsa-miR-485-5p, hsa-miR-887-5p, hsa-miR-6808-5p, hsa-miR-3929, hsa-miR-3689c, hsa-miR-6785-5p, hsa-miR-6884-5p, hsa-miR-1910-3p, hsa-miR-30b-3p, hsa-miR-6511a-5p, hsa-miR-665, hsa-miR-7977, hsa-miR-30c-1-3p, hsa-miR-890, hsa-miR-940, hsa-miR-26b-3p, hsa-miR-7106-5p, hsa-miR-149-3p, hsa-miR-3689b-3p, hsa-miR-4649-3p, hsa-miR-4768-3p, hsa-miR-6893-5p, hsa-miR-4999-3p, hsa-miR-1273h-5p,
hsa-miR-6799-5p, hsa-miR-4722-5p, hsa-miR-4728-5p, hsa-miR-6883-5p, hsa-miR-4478, hsa-miR-6780a-5p, hsa-miR-30c-2-3p, hsa-miR-3689a-3p, hsa-miR-7160-5p, hsa-miR-4267, hsa-miR-6779-5p, hsa-miR-1827, hsa-miR-2467-3p
